Curated Gene Ontology annotations of one organism
Evidence codes: EXP inferred from experiment

extracellular region (cellular component, GO:0005576)
- P58787 (Contryphan-Sm): located in, EXP PMID:9531419
- P0C8V1 (Alpha-conotoxin-like Sm1.1): located in, EXP PMID:22709442
- P0DPM1 (Alpha-conotoxin-like Sm1.3): located in, EXP PMID:22709442
- P0DPL1 (Alpha-conotoxin-like Sm3.2): located in, EXP PMID:22709442
- P0DPM2 (Alpha-conotoxin-like Sm1.4): located in, EXP PMID:22709442

Organism: Conus stercusmuscarum
